Organism: Homo sapiens
Source: Enrichr library Jensen COMPARTMENTS
Set type: proteins located in a subcellular compartment
Resource: http://compartments.jensenlab.org/

Genes (20):
GDF15, TOMM20, NR4A1, DDIT3, XBP1, MAP1LC3A, ATF3, ATF4, BECN1, TNFRSF10B, EIF2S1, PCDH8, CHAC1, P4HB, GNE, ATF6, TNFRSF6B, SIRT2, PINK1, HSPA5

Gene set: CHOP-ATF3 complex
